GO term: ceramide 1-phosphate transfer activity
Species: Homo sapiens
Database: Gene Ontology annotations
Description: Removes a ceramide 1-phosphate from a membrane or a monolayer lipid particle, transports it through the aqueous phase while protected in a hydrophobic pocket, and brings it to an acceptor membrane or lipid particle.
Identifier: GO:1902388
Synonyms: ceramide 1-phosphate carrier activity
Parent terms: is a phospholipid transfer activity; is a ceramide transfer activity
Aspect: molecular function
Evidence codes: IBA biological aspect of ancestor; IDA direct assay; TAS traceable author statement

Genes annotated directly (2):
- MTTP (microsomal triglyceride transfer protein): enables, IDA PMID:23475612
- CPTP (ceramide-1-phosphate transfer protein): enables, IDA PMID:23863933; IDA (part of ceramide 1-phosphate transport; occurs in trans-Golgi network membrane; has input N-hexadecanoylsphingosine 1-phosphate(2-); has output N-hexadecanoylsphingosine 1-phosphate(2-)) PMID:23863933; IDA (part of ceramide 1-phosphate transport; occurs in trans-Golgi network membrane; has input N-oleoylsphingosine 1-phosphate(2-); has output N-oleoylsphingosine 1-phosphate(2-)) PMID:23863933; TAS; 1 more

Genes annotated directly: enables, IBA (5):
GLTP CERT1 GLTPD2 PLEKHA8P1 PLEKHA8
